Organism: Mus musculus
Source: miEAA, GO Annotations indirect mature

microRNAs (3):
mmu-miR-17-5p mmu-miR-223-3p mmu-miR-541-5p

microRNA set: postsynaptic intermediate filament cytoskeleton (GO:0099160)
